Organism: Mus musculus (genes given as human orthologs)
Source: Harmonizome dataset MPO Gene-Phenotype Associations
Set type: phenotype
Association: gene-phenotype associations from phenotyping studies of knockout mice
Measurement: association by various assays depending on phenotype

Genes (9):
- NKX3-1 (NK3 homeobox 1)
- MSMB (microseminoprotein beta)
- TOM1L2 (target of myb1 like 2 membrane trafficking protein)
- SIRT2 (sirtuin 2)
- ACP3 (acid phosphatase 3)
- EAF2 (ELL associated factor 2)
- ZFHX3 (zinc finger homeobox 3)
- NBN (nibrin)
- PTEN (phosphatase and tensin homolog)

Gene list: increased prostate gland tumor incidence
greater than the expected number of neoplams in the prostate gland occurring in a specific population in a given time period (Mammalian Phenotype Ontology, MP_0010357)
Link: http://www.informatics.jax.org/searches/Phat.cgi?id=MP:0010357
